# establishment of sister chromatid cohesion

Organism: Arabidopsis thaliana
Source: Gene Ontology annotations
Aspect: biological process
Evidence codes: IBA biological aspect of ancestor

The process in which the sister chromatids of a replicated chromosome become associated with each other during S phase.

Genes annotated directly (1):
- AT1G79890 (RAD3-like DNA-binding helicase protein): involved in, IBA

Further genes annotated to more specific terms (2):
- CTF7 (protein CTF7)
- EMB2773 (PHD finger family protein)

Identifier: GO:0034085
Parent terms: is a cell cycle process; part of sister chromatid cohesion
Child terms with annotated genes: establishment of mitotic sister chromatid cohesion (1); establishment of meiotic sister chromatid cohesion (1)
